Gene set: EGR1 (part 3 of 3)
Species: Homo sapiens
Database: Harmonizome dataset ChEA Transcription Factor Targets
Description: early growth response 1. The protein encoded by this gene belongs to the EGR family of C2H2-type zinc-finger proteins. It is a nuclear protein and functions as a transcriptional regulator. The products of target genes it activates are required for differentitation and mitogenesis. Studies suggest this is a cancer suppressor gene. [provided by RefSeq, Dec 2014] (NCBI Entrez Gene Database, 1958)
Link: http://www.ncbi.nlm.nih.gov/gene/1958
Set type: transcription factor
Association: target gene-transcription factor associations from low-throughput or high-throughput transcription factor functional studies
Measurement: association by data aggregation

Genes, continued:
PIAS1, PHLPP1, MED29, POU2F3, RAB3GAP1, ZNF750, GNAS, HNRNPDP1, SLC14A2, SPON1, KCMF1, VSIR, GSE1, C6orf120, CIC, C1GALT1, PTPN3, UROC1, QPCTL, TTYH3, KCNQ4, CSTB, STAG3, BORCS7, NRIP2,
MCOLN1, ZNF436, TIMM8A, ELAVL4, APC2, KAT7, GALNT14, CHRM4, MSMO1, NPRL3, ADAM23, PPM1J, IL11, GLDN, AURKB, PRRX1, EHBP1, RORA, PLK3, SLC30A7, VWA5A, CEP83, RIOK2, HLCS, IL1RN,
KIF5A, ZNF280C, ACOT7, SANBR, SIRAL1, ZFHX3, ASRGL1, HCN3, GJC1, USP7, LRRC2, ZNF706, C2CD2L, OPTC, MTX2, TRAPPC6A, MYCBP2, STUB1, C1orf21, PARP6, ZNF592, RFX4, FLYWCH1, CLMP, RSPH1,
ATG101, ADAMTSL5, TCEA2, CYP4F3, HIBADH, LAMB2, MRAP2, MBP, SIRT1, CRY2, SLCO1C1, WDSUB1, PNPLA8, CENPN, NR1H2, DENND1C, DENND1A, RSPH14, NLGN3, CEP250, IGF2BP3, OR12D2, DYNC1I1, CCL22, ZNF585B,
CD52, ZBTB12, LPGAT1, IFT74, DYRK3, EGR2, IMPA2, SORD, KCND3, FBXO6, BNC1, PTCH2, EFEMP2, NTAN1, HOXB3, DDX41, ASPNAT, SORCS2, PDHA1, CD68, AMIGO1, TMEM259, SAMD9L, ANKRD50, AFF2,
PANX2, CNTFR, IL18R1, PCBD2, LY6G5C, UGT3A2, ZIC5, S100A13, MAOB, FOSL1, MRPS33, GFI1, IFFO1, LY6G5B, CTNNB1, AP3D1, IKZF4, PRKRA, MEAF6, ICAM3, NCOA3, INS-IGF2, PFKFB3, TSPAN33, SCAF4,
CNTNAP2, HAUS3, KLHL32, RACGAP1, PLLP, GRIN2C, GPR12, RBM15, ACVR2B, TUBB3, GFOD2, BATF3, CDH16, CCL17, NIFK, CHKA, LAMA1, LRBA, TJP1, ASS1, CNTNAP1, LRRC8D, NPM1, ZNF480, SULT1B1,
UPP2, FKBPL, VAMP2, YIF1A, ABCC10, LINC02875, LYSMD3, SPI1, S100PBP, DIP2A, AKIRIN1, CUZD1, MPO, METTL25, NPC1, CEP164, MYD88, TMEM97, SRSF6, ESR1, CSTF2T, HYI, SPTBN2, NUDT19, ZFPM1,
RFC1, GPR157, RIMKLA, KRT79, DNMT3A, CTRB1, PRKCSH, TDG, C20orf141, ACTN2, PDGFRB, ATXN1, PROCR, SDK2, MPIG6B, FAAP20, ART4, CTTNBP2NL, CEP126, CAMKK2, TRERF1, ZCCHC24, NUB1, PPP2R5C, COL20A1,
PACS2, SIRT3, PRRT3, CALR, ZNF616, PGS1, INSIG2, POFUT2, PPDPF, CIITA, ENPP7, IQSEC2, COL27A1, KCNMB4, PLEKHO2, ZDHHC14, MAP4, ITPR1, CBX4, ADCY9, ADRA1B, PPP2R3A, LPAR2, TSPAN17, HIVEP1,
GAK, PPME1, NKAIN2, GPR162, NTAQ1, ATG4C, BOLA1, GAS6, DPH7, SEMA3C, ACBD3, AKR1A1, HDGFL3, DYSF, HAS3, MYC, CACNG3, ACVR1B, BLZF1, EMILIN1, SLC20A2, ANO10, TTC16, DIXDC1, NDUFB6,
CHD1L, INKA2, MYL5, TMEM107, ECI1, TRAPPC8, SLC1A6, RSBN1L, TSR3, COXFA4L2, MYO18A, BSG, AIF1L, ROBO4, PTPN12, ZNF436-AS1, NPC1L1, MRFAP1, SLITRK3, LINC00319, MYOM1, ZFAND3, GRIPAP1, SLC32A1, GRIK4,
ZNF107, SCRT2, DLK1, DKC1, FAM234A, IVNS1ABP, TRMT44, GNAI2, HECTD2, HLA-DOA, ZFR, IRS4, SOWAHC, WNT2B, FRMD6, SDK1, PDK2, CEP57, ZNF445, CCNT1, PCGF2, TTLL11, RCAN1, APOL4, CCNG2,
STARD4, IREB2, TPT1, ZFYVE28, ZFAND2A, KCTD11, GBP2, OR51S1, NUDT16L1, ENPP3, FAM194C, ATP5ME, SLC66A1, EIF3G, GALNT15, TADA3, PCBP3, DEPDC5, PLOD3, CASP7, EGFR, ANKMY2, ROM1, MBD4, CAND1,
MNX1, MYBL2, PPP1R12A, KCTD1, PNCK, SNCB, MYB, SAXO5, CISD2, CTBP2, PCYT2, EHD4, TCHHL1, NEIL1, CCDC9, PTP4A3, SCN8A, SIAE, ADAMTS13, NIPAL3, IPO5, CD300A, RPL23A, YWHAB, H4C11,
PLCD1, ZNF318, BOLA2, SCD, HDGFL2, RPL29, ZGPAT, C18ORF21, SELENOH, RAD51, ALOXE3, TMEM123, GSTO1, RBM28, SRSF9, KCNQ5, TIGD2, CBLN1, KIAA1755, KIAA0040, ZNF606, NAB1, LSM4, ELOVL2, MARK3,
ADORA1, SLC22A12, ADAMTS17, PELI2, ZFP36, IER5L, NR1D2, RBM14, MTMR1, C22orf31, PACSIN3, TBC1D10B, H2AC8, ST3GAL3, RYK, PCDH19, UBE2G2, SNRNP70, COTL1, SEMA6B, PIK3CG, ID4, TMEM158, TYR, C9,
SELENOM, ITGA7, EXOC2, RDH10, FEZ1, USP20, EHD2, DNAJC4, SULF2, BAG6, KLK15, CCDC62, MFN2, MS4A13, ZDHHC1, ZNF212, WDR4, RETSAT, DISP2, MARF1, TSSK3, SERPINA1, BDNF, TAPBP, KCNK2,
AP2B1, ZNF408, ARID5B, WASH2P, DPF3, DAPK2, IRF8, TSNAXIP1, NOS1, EPHB1, ARPC5, YPEL1, MARVELD3, ZKSCAN5, RAB39A, C1orf87, PDE7B, KLK4, WNT3A, LSM5, TOLLIP, NTF4, STARD13, ENTR1, KCNC1,
FOXP4, GLRX2, CFDP1, SLC22A3, ESS2, MAP4K4, UNC45A, FETUB, BBLN, CDK13, SLC26A2, SLC1A3, FHOD1, PLIN5, STAU2, SMOC2, CUX2, PARD3, FAM43B, CREB3L1, EBNA1BP2, NFKBIE, KCNB1, SNRNP25, SIK2,
DCPS, BIRC7, KATNB1, EGR3, ABI1, STX3, NFATC3, IDUA, THAP6, SLC26A1, HOXD13, HSPA1L, ACAT2, FOXF2, TMEM8B, CCSAP, PRPH, FABP3, CYLD, TELO2, AP3S2, MGST1, CORO2B, PEA15, GOLT1A,
ARL6IP4, HMGN2, BCAN, SLC7A9, DBF4, UBE2E3, ARID1B, VGLL4, DDX43, DGKI, HERC3, WNT9A, RHOQ, ASIC2, USP11, ANKRD17, SLC9A3, DNAJB14, ATP6V1G2, RDM1, RGS20, EDN3, TMEM44, AFF4, HAUS2,
CASP3, LIF, YTHDF1, FLOT1, SPN, CNOT12, NR6A1, MIR21, GTF2H4, ZNF250, PIMREG, ALDH2, PTGES2, CCDC171, CD6, RASIP1, SCARF1, SRRT, TLE3, SFPQ, CARMIL1, RPS10, TXNDC5, ASIC4, PUS7L,
FXYD7, AGPAT4, NQO2, CUBN, SLC25A15, DMXL1, HOXD3, PRDM10, OSM, CACNA1I, ABCG2, DSCAML1, CASP2, ZC3H18, METTL5, SGSH, CCDC33, DNAJC18, NT5E, HSD3B7, KLKB1, METTL16, IL7R, DAZAP2, STRN,
GNAL, RCOR1, HSPB8, KRCC1, PNLIPRP2, BAIAP2L1, ZNF667, RDH13, ZAP70, TTI2, COPZ2, UST, FARP2, DACT2, CDH3, PSD4, PINX1, CHRNA4, PURG, RPUSD1, UBXN11, NAB2, CCDC107, IL5, ZNF608,
SIK1, LMO4, KIF19, C6, PDS5A, GAB4, NUTF2, PCTP, RBFOX1, PRODH, PPP1R27, SLC6A9, IGFL2, UBE2L6, CTH, UGT2B4, ID2, TRMT10B, SOX1, IQSEC3, PRSS21, OR2W1, NDUFAF4, ANO9, C1QTNF2,
CMTM6, RBMXL1, SMYD2, CLDND1, BAP1, PTPA, ANTXR1, IFITM2, ZDHHC7, ROBO3, NBPF1, URM1, PCCA, NUCB2, CAMK2A, PTK7, ARID4A, MCM7, TBX3, NAT14, ZFHX4, IKZF1, FNTB, SSBP3, RNF11,
ABCC4, SMC5, MAPRE2, ETFB, GJA10, CEP112, RAB20, ZNF114, JADE3, PTPRN2, FAAH, RAB8B, CRX, DNAJC6, KCNIP1, NFAM1, CRIP1, TNNI3, FGB, PML, SLC18A1, DUSP8, ZNF23, TTL, MCC,
ST3GAL5, C1QL3, H2AC13, GGH, TPRG1L, H1-1, SERAC1, TMEM50B, PGM2, RGS3, TXN, IRS2, MLLT6, CPM, HDAC7, NRXN3, HTN3, NOP53, CCDC106, LRRC45, SNAI2, IL10RA, ENTPD8, TXNDC12, PRDM12,
RIPOR1, MYOC, SHH, SSTR5, ATP6V1E1, IKBKG, SKP1, FOXK1, PHKA1, NPM3, CRELD2, REV3L, SOX18, UBR5, PIEZO1, FRRS1, POLR3GL, ZMIZ1, MICAL1, SH3BGRL3, CHIT1, RNF213, QSER1, MPG, TBCC,
MEX3C, PSKH2, TIGD3, DENND2A, NIN, NPAS2, STK3, B4GALT4, CYP4F11, SLC37A4, LOC400707, AFDN, EZH2, KIF6, USP9X, SDHA, PDE3A, R3HDM2, TNS2, DGCR8, REV1, TBC1D22A, EIF4G1, TCL6, AMZ1,
NOTUM, PEBP4, TRMT1, C4A, IQCE, POLR2A, STK17A, RALB, GSR, BARHL2, ALPL, LMO1, TUBGCP2, RBM6, HAUS7, H2AC7, NUDT13, CDIPT, TESC, MICOS13, NFXL1, KRTAP12-1, SYNJ1, MANF, MEPCE,
RASGRP4, APBA2, CHRM1, PGLYRP1, ATP8B2, IQCN, KBTBD2, SLC35A1, DNAH2, HSD11B2, WFIKKN1, SERPINA12, SIRT6, ITPKB, ATP6V0C, YPEL4, SCAP, LPIN2, SAA1, CCDC112, RGS16, RBBP8, NT5DC3, RNF166, CLIC4,
UBL4A, DNAJB8, BAX, SYNPO, SSPN, DNM2, TLCD3A, SALL3, CCDC162P, ZMYM4, PRICKLE4, MLC1, CADPS2, FBXL16, HPCAL4, KRT85, CUL7, PHGDH, LETMD1, RTBDN, DDB2, IRAK2, PRR5, OPLAH, LHB,
RGSL1, NOL3, DPY30, RXRG, BRICD5, PODNL1, ATP9A, MYO16, SSX2IP, UPF2, PRKCZ, SSUH2, GKAP1, PDCD6, KLHDC8A, FXYD1, GREB1L, BCL2, TTI1, LRP12, MACROH2A1, SELP, RUSC2, SNAI1, MLLT10,
NUP54, LMNA, KMT5B, CLMB, CCND3, ZBTB3, NENF, SIVA1, NFE2L1, ORC5, MAPKAPK5, DENND3, DLL4, AHRR, NFE2L2, FXYD6, HSPA1B, ZNF691, CACNG8, GMEB1, STK24, RCCD1, TMPRSS4, TRAF6, BLMH,
HNF1B, RPS6KA1, GDAP1, VPS54, FERMT2, PIK3AP1, ANKRD6, TSLIG2, C1orf210, SOCS7, ZSCAN9, ELK1, SLC30A10, YPEL5, PTCHD1, PRKCI, HIVEP3, GCNT2, CWC15, ZP1, PCDH7, FNDC5, MTFR1L, WDR13, NRG4,
EGR4, RECQL4, MDC1, METRNL, PRIM2, EMC2, ACTR10, UTP3, FNDC3B, SP1, KRT14, RNF125, TGIF1, PSG9, AGFG2, ZNF280A, PHLDA1, LPP, XRCC1, SYPL1, ABCD3, AAR2, INCENP, ERLIN1, SOS2,
UNC13D, SIN3B, SLC10A7, CYP2R1, WDR18, PUM3, RTN4RL2, SHARPIN, PRKAG2, CHD5, CPS1, QTRT1, ABCC1, MADD, CHD6, CHST14, STK39, PARP12, ATP6V1G1, ERICH3, DPP9, ADCY6, RASAL1, RASL10A, APOC3,
B3GALT5-AS1, PER3, SLC30A3, REN, EVX1, ALDH1A1, SLC36A1, PNPLA2, POFUT1, PHF2, CARM1, PTBP1, GAPDH, ACOT11, H2BC7, ENOX2, HP1BP3, PTMS, DGKD, MAX, ARRDC1, NADSYN1, DRC8, ZBED4, CLK3,
ZBTB9, EPO, PCSK9, COL11A2, ELOF1, NGFR, ATP2A2, REEP2, MIB2, FAM20A, FNDC11, MMP11, AZIN2, PHLDB1, HAO1, USP25, PCDH1, CLCN1, KCNJ12, CREBBP, TACC2, MGAT4B, KRT9, AP1S1, MXI1,
RABGGTA, GRSF1, DDX4, WHRN, IRF2BP1, THBS1, UCHL3, MCM6, PDLIM1, NIPSNAP1, TMEM145, IL17D, LRRC47, CES5A, C6orf89, DUOX1, LMAN2, NDUFV3, PADI2, CDK6, TINAGL1, TMEM134, CAPN5, CHRAC1, ADCY8,
AKAP8L, SCMH1, IL3, TMEM245, FANCE, HHIPL1, APP, BPTF, MPV17L2, LZTS2, LEP, ENTPD6, CALHM2, ZC3H3, FOXJ3, NDST2, SSH1, ASIC1, RPS6KA4, C10orf55, DOK3, FSTL4, IL6R, PROSER2, CBS,
HERC2, TNFRSF25, DIO3, DKK3, HSPA14, CYS1, IGFBP2, PLEKHA8, HIRA, COG1, RAI14, DNAJC17, H3C4, AFAP1, SLC5A9, CHMP1A, MAT1A, SNX11, SRC, CDKN2AIP, GAREM1, SH2B2, DEF6, ENO2, CIMAP1D,
CAMTA1, RPS24, PDE6B, TBC1D2B, NRGN, SOX4, BACH1, PLEKHF1, FMR1, ARHGAP10, RNASET2, TBCA, RTN4, CCDC120, TAF1C, GCNT4, SLC35E1, SERTAD1, TCF19, COL25A1, SESN2, LRFN2, CKLF, HSF1, KCNK13,
KCNN4, SPATA2L, WDR59, MNT, SMAD1, SP100, TEDC2, RARG, FBXO11, EIF3A, BTNL2, FAM163A, TMEM161A, PPL, DBNDD2, ERN1, KAT6B, CBLN4, URGCP, ARB2A, FOXD2, HYAL2, TMEM175, VPS26A, SNRK,
HDGF, HSPB2, MTHFD1L, FNBP1L, BCOR, LRRC74A, NPBWR2, CD276, USP34, HOXA13, GPC5, NFATC2, CACNA1D, GGA3, ERAP1, FBXO33, IQSEC1, FLNC, HES3, RAD54L, MAML2, SLC39A13, KLHL21, PDE2A, DGKH,
GSAP, KCNB2, IFNGR1, FMO2, PRKCQ, TRAM1, UGT2A3, BIN1, AMER1, CRYBG1, RET, BRINP1, KLF2, SPATC1, SPAG6, PLEKHS1, LRRC1, CYP4A11, MYOM3, DHCR24, HECTD3, CITED4, PCNX2, FHOD3, ATP1B1,
NDRG4, ATP1B2, CDC14A, SOHLH1, UNG, ICAM1, OR10H1, LRRK1, DHX16, CD59, ZNF512B, ACTG1, KYAT3, FLJ45079, EMX1, GADD45B, CLPB, BMERB1, FOXE3, SCTR, RHOD, CC2D1B, CYSLTR1, SRSF11, FPGT,
TAS2R40, TMEM91, TRIM37, CARNMT1, ZBTB47, FAM20C, TESMIN, GSTM4, QSOX2, OTUD6A, DYNLL1, SLITRK2, NR4A2, PPP1R7, GGT5, MOSPD2, CORO1B, TAC4, ILDR2, AARS1, LHX8, C5orf22, GFAP, NCLN, SLC23A1,
ITPRID2, TMEM141, ACTL6A, CACYBP, TRAP1, PIP4K2A, CLUH, TMEM52B, MAD2L2, SCN4A, GEMIN7, PLEKHG2, SMIM29, SLN, KBTBD4, ZNF219, SNURF, RFNG, PTP4A1, PDE8B, RRAS, SLC15A1, PRDM2, GATAD1, MAN2A1,
PTPRCAP, PNPLA1, KRT8, DDX31, NOL6, DMKN, L1TD1, NR5A2, PHF23, OSMR, ADCY7, OLFML3, SH2D3C, NFIX, MAK, TMEM132E, RAC2, FGL1, TMEM187, VOPP1, ITSN1, FEM1C, APLP1, ABL2, GH2,
DYRK2, FAR1, CMTM4, TNFSF14, UBALD1, NLE1, DOCK4, MAP3K6, FAS, RAPGEF3, OMA1, SP3, UBE4B, RAB33B, KCNQ1DN, BOLA3, ABL1, MGARP, DHX9, RHOB, AP1G1, CHD1, RFTN1, PPIG, SDF2L1,
SLC9A8, ILF3, TP53, GBP3, SIRPA, ORC6, RBX1, IRX1, C10orf71, CCDC60, UBE2W, PIGG, THRA, ABHD6, SLC9A1, FRS3, ARHGEF17, HBP1, MAP2K7, CD9, SMPD1, ADAR, CEP43, CD1D, SH3BP2,
DPYSL3, POU2F2, TNRC6B, WDR86, STXBP3, PKHD1, DDX3X, MYADM, C1QB, RAB2B, ZNF14, ERGIC1, PFN4, SEC14L2, NHERF4, NR4A3, MAPK10, HCST, PPP1CA, MGAT3, PKNOX2, TRADD, MMUT, SSR1, MRPS30,
CAPN12, CCR10, DHX37, BCR, UBE2D2, TM9SF2, PRR34, RAD23B, CDSN, DNAI1, TNFRSF12A, NEUROG2, PRPSAP1, TPM2, TNFRSF1B, OSBPL8, BLOC1S5, MYO1G, RHBDL2, GRID1, RBCK1, POU3F2, PLXDC1, MARCO, GGPS1,
SMG7, P3H4, MVB12A, ZNF24, IL1R1, THOC6, CTCFL, KLK5, TUFT1, DYNLL2, ST3GAL2, GSDMB, UQCC1, FAM13B, SH3BGR, INO80E, LIMD2, MBTPS1, NHLH2, NELFB, MKRN1, IL4R, CASS4, LMO2, SLC37A2,
PADI4, ECD, GNB5, FGD2, CAV1, NUP214, FMNL2, PMVK, SLC37A1, GCSH, GDF10, SAMD13, MTNR1A, UBFD1, CELF5, TRPM6, DOK7, FNDC1, IL7, SLC39A14, SERPINB9, C3orf22, CNGB3, MSH5, VCAN,
PMEPA1, PRRG2, PDK3, ACO1, BACH2, CAMK2B, SLC16A6, DEGS1, SMPD4, MRPS6, SNX9, PNMA1, C9orf50, AGPAT3, SP4, RNF144A, GPSM1, CREG2, ARL15, RANBP9, NECAB2, GRIK5, ABHD5, C5orf34, TCF12,
DNAAF11, AKT1S1, SIDT2, BYSL, ELAVL3, OVOL1, WT1, HABP4, NDUFAF6, AFF1, STUM, KLF11, GUK1, TTPAL, ZNF74, PIK3R3, TNIP1, GAL3ST4, ART5, RORC, ZHX2, MGAT4C, WFS1, INSL6, TBC1D1,
NPAS1, AGO3, UGT2B17, NECTIN1, NAA16, GAS2L1, LRRC15, ZMYM1, WSB2, NFIL3, PPP1R1B, ZNF215, COL5A3, MEIS3, ATP9B, DMWD, PLXNA2, DSTN, KLHL22, PPP1R16A, IGFBP7, ZNF605, IRX4, TTLL12, POLD4,
PPP4R1L, MTAP, SLC2A2, CENPU, DRC7, TRIM13, MANEAL, E2F4, VWCE, MVP, VPS37D, SPG7, CRTAM, PCDH15, NSDHL, PHOX2B, P2RY6, FANCA, HSBP1, CHRNA6, LRRC75B, BGN, CTNNA1, KCNA2, MEF2C,
KLB, SERTAD3, PLEKHO1, RHOT2, SPATA12, CACNA1C, OGG1, OXER1, LHX4, BDKRB2, NOS1AP, ZNF558, MDFI, IPO9, SEMA4F, CAV3, FYTTD1, ZNF33B, MUC1, TMEM167B, RBM7, WDR48, UBE2S, ACSL4, PSMC3,
MYT1L, GLTP, PHETA1, ADGRB1, TTC12, AMFR, RAD54L2, SNN, TWSG1, IL31RA, POLR2G, HRH3, SSH2, IKBKE, GNS, CUX1, KCNG2, TBX5, ALDH3A2, GRM6, PKP3, FCSK, AP3B2, LIMS2, KCTD13,
EFNA1, PLEKHG4, TNFRSF8, ACTL8, ZFP1, LSS, UBR2, F7, SLC12A4, AGO2, TRIM69, WNK1, RIMKLB, ZNF746, UBE2L3, MTHFS, SURF2, CEBPB, PNPLA6, SLC34A3, RAB11FIP3, DRAXIN, ZBTB14, HNF4A, CFAP52,
CEL, EIF1B, NICN1, ARHGEF12, ATP13A1, MNMIP1, SRRM2, AKT2, CHD3, METTL3, H3C10, REXO1, FUT1, FUT4, SH3BGRL, LRIT2, PPM1F, SLC25A42, SPEF1, PTGDR, KCTD21, CELF2, CENPW, CYB561, SORCS1,
GP6, GNG4, TBC1D15, NADK, SOS1, CCDC57, CXorf38, ZFP69, PAX5, SLC3A2, CRTC2, BRD3, LMNB1, MEA1, FOXB2, PLEKHA4, FLJ40288, DIDO1, DHDH, SCRN1, COL5A1, IDI1, JAK3, CLEC7A, FBXL8,
TMEM9B, BAZ1B, PTOV1, DRAP1, TRPM7, COL17A1, MASTL, CSAD, KNL1, HSPA12B, CHST15, HAUS8, SCAMP2, CFAP418, ZNFX1, C17orf75, YPEL3, MLN, OSBPL2, ZNF423, SMTN, EIF3J, ZNF142, MSLN, SRI,
TBC1D5, SLC22A7, SLC8A2, FABP5, CACNA1E, PARS2, HFE, TMEM119, TMEM94, TMEM43, COL22A1, PRELID3A, ABI2, TOMM22, BRMS1, PIEZO2, SOX12, DDX10, ANTKMT, MYL7, STX4, RASA1, COA8, PDE9A, EXT1,
CCDC97, THPO, AHNAK, UBE2Z, NUCKS1, SHISA4, TRPV5, LHX3, NLRP6, ELF2, EXOSC3, HSPA8, CEACAM5, SSBP4, ABHD16A, THRAP3, MSANTD3, BCL2L2, FBN3, EPS8L2, MELTF, CDADC1, RALGPS1, GIPC2, PLCH1,
SUSD4, MRGPRE, CFAP184, CACFD1, GYS1, ANKRD16, PRKAR1B, CDK17, DOHH, LARP1, SLC35D1, HTRA1, ASB18, PTPN11, ARID3C, ZNF821, GRM3, NEDD9, PRM2, LUC7L2, HINFP, JAML, LRRC3B, TBX1, DLL3,
HRG, ERMARD, PTK2B, HSD11B1, GALNT11, KCNK12, NSD3, KIR2DL2, TK2, PPP2CB, CIB4, PTPRM, BTBD1, SLX9, CAPN9, BTBD9, CD82, MAFK, SPATA32, ZNF322, ATMIN, SOX13, USP1, PLCG2, ERF,
NRL, AP3M2, PPFIBP2, WNT1, DTX1, CYP3A7, ANLN, MBD3, ADCY2, POC1B, RPS6KB2, CSNK2A2, ALKBH7, DDX42, DPM2, SYT5, GMPR, MAP3K20, NEURL1, ERO1A, PAQR7, DUSP23, CNOT11, RGS14, MTCH1,
MAN2B2, ADO, METTL25B, HSDL1, MEX3B, BHLHE41, MIDEAS, CMBL, DOK5, MACIR, ORMDL3, DNAAF19, VWA1, MFGE8, KLHL25, ARK2C, PALD1, RNF182, OPN4, DIRAS1, AKAP9, SLC37A3, ZFP36L1, ROPN1L, ZBTB6,
SCGB3A1, PPFIA1, RUFY1, CHMP4B, DLEC1, HCRTR1, TRIM44, LRRC75A, SLC29A1, LONP1, FMN2, IGF1R, TBC1D10A, TMED1, CLDN1, RIMS3, JADE2, C9orf163, GLYCTK, PI16, IRF4, KIRREL1, ITGA5, SLC6A13, SNX8,
KIAA0825, IL11RA, SCYL3, EXOC6, PEX14, TTLL10, VAV2, GOLGA2, SPPL2B, IFNAR1, TDRD5, TNFRSF18, NHSL3, PTPN5, BPIFB6, TRAF2, ABCA12, DET1, GFPT1, UBE2M, ADCY3, CPNE5, TSHZ1, TMPRSS9, HERC4,
CYP51A1, ZNF624, ARMH1, STX5, RND3, SENP7, RAPGEF6, TMEM121, TXLNG, PKMYT1, TNPO1, MATK, CCNI, FZD4, SPMIP3, PEX6, LMCD1, WRAP53, PPP3CA, USP32, LYSMD2, HBZ, STARD3, ZNF174, ECE1,
ZNF707, WDHD1, MINK1, ATP5PF, NDUFAF3, GALNT5, TRIP10, PHACTR1, PDE1C, SPTBN5, PPP1R16B, BAALC, CSF1, SPC24, SERPING1, ZNF10, ALPK3, GSTA1, MAPK1, FOXRED1, GGCX, ITGB3BP, CSNK2B, RASGEF1B, CRKL,
BBC3, SLC25A5, STYX, PSMD13, CTBS, NIPAL1, THUMPD3, EPHA1, SLC24A1, DBN1, MYL3, PPP2R2A, USP49, ST7, GTPBP3, SGCB, ZBTB7A, ARL3, CLDN10, NRG1, SNRPA1, LMX1B, MIER1, ALYREF, FNBP1,
CYFIP1, ACAP3, GIT1, SNTG1, BLNK, ZNF510, TLL2, MYLIP, ADGRD2, SPATA1, HSPG2, PTPRU, LSR, CCDC78, LRGUK, ABCC12, LSM14B, CAMK2N2, SDC3, AXL, CLASP1, ABCG1, ABCA8, TMCO4, LOXL2,
UBE2H, ALDH3B2, TYK2, TPCN1, KCTD15, AMN1, LCN6, DPF1, PPARGC1B, HVCN1, CFHR2, MTA1, DHCR7, ACOT12, GATA4, POLE3, S100A10, THSD4, ARFGAP1, VGF, TMC6, DTNBP1, PPP6R3, CDH2, TP53I13,
DLGAP4, PLIN3, PXDN, ILRUN, TNNI1, PGAM5, SCAMP4, TBCD, E2F3, BRAF, PHOSPHO1, NRXN2, UIMC1, HOXC6, KIRREL3, CTDSPL, RSBN1, RHBDF1, GRIA4, RFLNA, JOSD2, MUCL3, CEP170B, EN2, HNRNPL,
FAM78A, GCK, LINC01547, OSCAR, ALG1, MYH7B, CSNK1G3, MIDN, GDF15, SMYD5, STX6, CTRL, SRCIN1, ARMC12, TAAR1, PTPRG, DYRK1B, PAQR4, ENAH, ANXA6, GAN, OPRL1, AOAH, RTN4R, ADAM28,
TTYH1, PLOD1, NFIC, IZUMO2, TFAM, BMP8A, FZD9, GFI1B, PRKACA, CCM2, PGRMC2, NPEPL1, CLU, AQP9, NCR2, GNG5, CATSPERG, CITED1, HAX1, FOSL2, CHD7, ADGRG3, LCAT, RALBP1, LAMB1,
NIPAL2, C9orf72, CNNM4, LDLRAD3, RLF, TNNT2, DYRK1A, BMX, TFCP2, MRE11, MOAP1, ARL16, RPS2, MTHFR, MIER2, KLF1, CRLF1, KRT10, ABTB3, FGFR4, CDH4, DPEP1, FIGNL1, DCHS1, LDLRAP1,
IRAG1, APRT, CLDN14, SLC12A2, TTYH2, MSLNL, COLGALT1, ZNF804A, CENPO, C2CD5, ATAD2, CPT1A, ADAM22, LARGE1, SIM2, UNC93A, ADRB1, ZNF574, SERPINC1, SOCS5, TMT1A, ARHGEF18, ADGRG5, HNRNPA0, SNORD83B,
SNAI3, KCNS2, KRT82, RHEB, ELMO1, S100A4, BCL2L14, NCAPH2, PARN, COLEC12, SLC17A7, LATS2, DRD2, DCAF6, ALOX5, UBE3B, LGTN, CEP131, CTCF, CELF3, BARX1, SPRED3, MAGI3, WDR20, RTEL1,
RRAD, MOB1B, ZNF800, ARHGEF19, GTF2I, DROSHA, HOOK3, PCOLCE, FLNB, CISH, LGR6, A4GALT, ZNF488, LY6H, KLHL15, TRAPPC4, INMT, PRCC
